Organism: Homo sapiens
Source: miEAA, GO Annotations indirect mature

microRNAs (49):
- hsa-miR-124-3p
- hsa-miR-1257
- hsa-miR-1267
- hsa-miR-129-5p
- hsa-miR-1304-3p
- hsa-miR-1343-3p
- hsa-miR-193b-5p
- hsa-miR-200c-5p
- hsa-miR-204-5p
- hsa-miR-208a-3p
- hsa-miR-208b-3p
- hsa-miR-216a-5p
- hsa-miR-23a-5p
- hsa-miR-23b-5p
- hsa-miR-29b-2-5p
- hsa-miR-34a-5p
- hsa-miR-3617-5p
- hsa-miR-3658
- hsa-miR-3664-5p
- hsa-miR-367-5p
- hsa-miR-375-3p
- hsa-miR-4711-3p
- hsa-miR-4714-5p
- hsa-miR-4772-3p
- hsa-miR-498-5p
- hsa-miR-499a-5p
- hsa-miR-5001-3p
- hsa-miR-514a-5p
- hsa-miR-550a-3p
- hsa-miR-550b-3p
- hsa-miR-641
- hsa-miR-659-3p
- hsa-miR-660-3p
- hsa-miR-6732-5p
- hsa-miR-6733-3p
- hsa-miR-6736-3p
- hsa-miR-6742-3p
- hsa-miR-6778-3p
- hsa-miR-6783-3p
- hsa-miR-6787-3p
- hsa-miR-6791-3p
- hsa-miR-6798-5p
- hsa-miR-6829-3p
- hsa-miR-6836-3p
- hsa-miR-6852-5p
- hsa-miR-6890-3p
- hsa-miR-7856-5p
- hsa-miR-939-3p
- hsa-miR-98-5p

microRNA set: regulation of cysteine-type endopeptidase activity (GO:2000116)
